Set: ewing's sarcoma cell
Species: Homo sapiens
Database: Harmonizome dataset TISSUES Text-mining Tissue Protein Expression Evidence Scores
Description: A malignant primary bone tumour that arises most commonly in the first three decades of life. (BRENDA Tissue and Enzyme Source Ontology, BTO_0002513)
Set type: tissue
Association: protein-tissue associations from automated text-mining of biomedical literature
Measurement: association by text-mining

Genes (116):
EWSR1, FLI1, ZNF43, SH2D1B, GATD3, CD99, IGF1R, APOL6, ZNF253, DRAM1, ZMYM3, ETV1, ETV4, C8A, NR0B1, EYA3, TNFSF10, SLC25A37, CENPV, TP53, SH2D4B, STOML2, B3GAT1, STK24, GSTM4,
PCDH7, LIPI, ENO2, AKT1, U2AF2, MTOR, STAG2, REST, BCOR, ETS1, XAGE1B, CD226, TNK2, IGF1, SLAMF6, PARP1, MDM4, STEAP1, TNFSF9, PHLDA1, DKK2, STK26, PIR, ID2, HINT1,
CASP8, HDGF, ZNF763, ZNF501, ZNF629, ZNF569, MIR31, TNFRSF10A, JUN, ZNF44, CCND1, APLP2, CD248, REEP5, LONP1, ZNF436, BCL6B, MYBL2, MDM2, WRN, PIGF, PBK, PRAME, ZYX, BCR,
BCL11B, CCKAR, PAF1, PDGFRB, DGCR8, SULT2B1, CCKBR, CAV1, LGALS3BP, EDNRA, PDGFB, TGFBR2, IL15, MECOM, NUMBL, KLF10, PROM1, IFITM2, KDM1A, ADAMTS1, IGFBP3, PRIMA1, BECN1, WEE1, MIR145,
SPRY1, KLRK1, NFKBIA, PLD2, CD177, CXCL12, AURKA, ZEB2, LOX, HEY1, FES, MAP3K5, MCF2, NKX2-2, YBX1, TERT
